# ABC-type oligopeptide transporter activity

Organism: Candida dubliniensis CD36
Source: Gene Ontology annotations
Aspect: molecular function
Evidence codes: IEA electronic annotation

Catalysis of the reaction: ATP + H2O + oligopeptide(out) = ADP + phosphate + oligopeptide(in).

Genes annotated directly (1):
- HST6 (ATP-binding cassette alpha-factor transporter): enables, IEA

Identifier: GO:0015421
Synonyms: ABC-type oligopeptide transporter; ATP-dependent oligopeptide transmembrane transporter activity
Parent terms: is a oligopeptide transmembrane transporter activity; is a ABC-type transporter activity
